Gene list: mrna processing
Species: Homo sapiens
Database: Harmonizome dataset GO Biological Process Annotations 2015
Description: Any process involved in the conversion of a primary mRNA transcript into one or more mature mRNA(s) prior to translation into polypeptide. (Gene Ontology, GO_0006397)
Link: http://amigo.geneontology.org/amigo/term/GO:0006397
Set type: biological process

Genes (390):
CDC5L, TRA2A, NSRP1, SRRM1, PHF5A, DHX8, SRSF5, SMNDC1, VIRMA, HNRNPR, PLRG1, WBP11, MNAT1, THOC3, THOC6, HNRNPA1, LSM10, CNOT7, CDK7, EIF4G1, RALY, MBNL1, PPP1R8, POLR2D, U2AF2,
THRAP3, POLR2L, FRG1, RBMX, NOVA1, PNN, PRPF39, TTF2, DCPS, DDX47, PRPF4, CWC27, SNU13, HNRNPA1L2, MOV10, ESRP1, FUS, RBMY1B, ZMAT5, ADARB1, MAGOH, GEMIN7, RNPC3, EIF4A3, RBM10,
POLR2E, SF3B4, THOC5, CPSF3, SCAF11, CMTR1, ALYREF, SF3A1, RBMY1D, DHX9, PQBP1, DNAJC8, SF3B1, DHX15, SRSF8, DHX35, SNRNP70, PPARGC1A, LSM3, TFIP11, CPSF2, SSU72, RNASEL, CELF2, RNGTT,
CSTF3, CNOT11, GRSF1, SNRPC, A1CF, SON, SART3, WDR33, RBM38, NCBP1, THOC2, SUGP1, ZCCHC8, CSTF2T, USP49, SRSF4, RBM8A, ZNF473, TXNL4A, CLP1, TENT2, POLR2F, DDX46, CIRSR, PRPF6,
SRRM2, MTPAP, FIP1L1, DDX41, PUF60, RAMAC, CNOT3, QKI, AGO1, SNRPA1, DDX23, ZRSR2, CWC22, DDX5, SUPT5H, RBM11, POLR2C, LSM7, SNRNP48, ZNF326, PRPF8, PRPF40B, APLP1, CNOT9, TUT1,
KHDRBS1, GTF2H4, MTREX, SART1, GTF2F2, ZPR1, RNASE4, HNRNPH2, CELF1, RBMY1A1, RBM22, SNW1, USP39, ELAVL4, NONO, CELF3, PABPC1, SNRPA, HNRNPU, ERN1, CWC15, AGO4, CNOT4, LSM6, SCAF8,
SYNCRIP, SRSF10, SF3B6, XRN2, POLR2K, ERN2, RBM25, RBM20, EIF4E, HNRNPA3, DDX39B, THOC1, CDK12, SUPT6H, PPIL1, HNRNPK, SREK1, APOBEC1, PAPOLB, SRRM4, MBNL2, CSTF2, LSM2, SYF2, PPIH,
DHX32, TSEN54, PDE12, PRPF3, IWS1, SRSF1, KIN, SMC1A, ALKBH5, CNOT12, CD2BP2, PTBP1, POLR2G, PAPOLA, POLR2H, DBR1, EIF4A2, EIF4B, RNMT, CELF5, HNRNPUL1, LSM11, SF3B3, TENT4B, ERCC2,
KHSRP, TSEN15, CNOT2, SNRPF, NUDT21, CPEB1, CNOT10, GTF2H3, CSDC2, HNRNPH1, SRSF11, APOBEC2, UBL5, DDX39A, RSRC1, PPIL3, PABPN1, HNRNPL, NOCT, SCAF1, SNRPB2, PRPF31, CLASRP, YBX1, CSTF1,
SFPQ, USB1, PCBP1, DHX38, RBM39, WDR83, PRPF40A, PAF1, AFF2, PTCD2, RBM5, RBM28, SLU7, MBNL3, CASC3, POLR2B, CCNH, ARL6IP4, SRSF2, TRA2B, RBM23, SNRNP25, SF3B5, ADARB2, HNRNPH3,
LSM1, GEMIN5, CNOT1, CDC73, GEMIN2, PRP4K, CELF4, CCAR2, CPSF4, AGO2, RBM4, RBFOX3, SNRNP200, PPIE, PRPF18, SNRPD2, CNOT8, HNRNPLL, PPWD1, CPSF1, RBM27, MLH1, LSM8, PRPF19, CMTR2,
PCF11, H2AB1, PAPOLG, RBM17, ESRP2, CACTIN, UPF3B, CELF6, CDK13, SNRNP40, BUD31, AGO3, BRDT, SNRPE, GEMIN6, PRPF38B, RBMY1E, CRNKL1, SRSF6, DHX16, PRPF38A, MAGOHB, AICDA, SUGP2, PTBP3,
PARN, POP4, SNRPD3, PAN3, AKAP17A, U2AF1L4, TSEN2, XAB2, HNRNPM, SNRPB, SAP18, PAIP1, PDCD11, EFTUD2, JMJD6, CNOT6, SRPK1, WBP4, RBM26, CTNNBL1, ADAR, PPP4R2, CPSF7, SF3B2, APP,
RBM4B, SNRNP35, RBM15B, TARDBP, METTL3, SLBP, SRSF7, CDC40, SRSF9, POLR2A, HNRNPA0, RBFOX1, GTF2F1, SRSF3, GPATCH1, ZRANB2, LGALS3, DQX1, WTAP, ESS2, SF1, CNOT6L, SNRPG, HNRNPC, ZC3H3,
POLR2J, HNRNPD, BUD13, PABPC1L, SNRNP27, NCBP2, CPSF6, SFSWAP, HNRNPA2B1, THOC7, PCBP2, TSEN34, APOBEC4, SF3A3, PHRF1, SF3A2, ZFP36, AHCYL1, RBFOX2, PAN2, ZCRB1, AQR, POLR2I, EIF4A1, SYMPK,
SREK1IP1, GTF2H1, ACIN1, ERCC3, CCAR1, PNPT1, C1QBP, SNRPD1, LSM5, LEO1, RNPS1, LSM4, BCAS2, HSPA8, HNRNPF
